Organism: Macaca mulatta
Source: Gene Ontology annotations
Aspect: biological process
Evidence codes: IBA biological aspect of ancestor; IEA electronic annotation

Genes annotated directly: involved in, IBA (4):
- GLG1 (golgi glycoprotein 1)
- NREP (neuronal regeneration related protein)
- TGFBR3
- TGFBR3L

Genes annotated directly: involved in, IEA (13):
- ZNF703 (zinc finger protein 703)
- SOX11 (SRY-box transcription factor 11)
- LATS1 (large tumor suppressor kinase 1)
- PALS1 (protein associated with LIN7 1, MAGUK p55 family member)
- TRIM33 (tripartite motif containing 33)
- ENG (endoglin)
- LATS2 (large tumor suppressor kinase 2)
- SMAD2 (SMAD family member 2)
- CEP128 (centrosomal protein 128)
- ITGA3 (integrin subunit alpha 3)
- IL17F (interleukin 17F)
- SMAD7 (SMAD family member 7)
- FOLR1 (folate receptor alpha)

Further genes annotated to more specific terms (71):
- ADAM17 (ADAM metallopeptidase domain 17)
- ADAMTSL2 (ADAMTS like 2)
- ASPN (asporin)
- BAMBI (BMP and activin membrane bound inhibitor)
- BCL9L (BCL9 like)
- CD109 (CD109 molecule)
- CDKN1C (cyclin dependent kinase inhibitor 1C)
- CILP (cartilage intermediate layer protein)
- CITED2 (Cbp/p300 interacting transactivator with Glu/Asp rich carboxy-terminal domain 2)
- CREBBP (CREB binding protein)
- EID2 (EP300 interacting inhibitor of differentiation 2)
- EMILIN1 (elastin microfibril interfacer 1)
- EP300 (E1A binding protein p300)
- FAM89B (family with sequence similarity 89 member B)
- FBN1 (fibrillin 1)
- FBN2 (fibrillin 2)
- FERMT1 (FERM domain containing kindlin 1)
- FKBP1A (FKBP prolyl isomerase 1A)
- FLCN (folliculin)
- GDF15 (growth differentiation factor 15)
- GIPC1 (GIPC PDZ domain containing family member 1)
- HIPK2 (homeodomain interacting protein kinase 2)
- HSP90AB1 (heat shock protein 90 alpha family class B member 1)
- HTRA3 (HtrA serine peptidase 3)
- IL17RD (interleukin 17 receptor D)
- ING2 (inhibitor of growth family member 2)
- INTS9 (integrator complex subunit 9)
- LDLRAD4 (low density lipoprotein receptor class A domain containing 4)
- LEMD3 (LEM domain containing 3)
- LOC709988
- LRG1 (leucine rich alpha-2-glycoprotein 1)
- MEN1 (menin 1)
- MYOCD (myocardin)
- NKX2-1 (NK2 homeobox 1)
- NRROS (negative regulator of reactive oxygen species)
- OVOL2 (ovo like zinc finger 2)
- PDPK1 (3-phosphoinositide dependent protein kinase 1)
- PIN1 (peptidylprolyl cis/trans isomerase, NIMA-interacting 1)
- PMEPA1 (prostate transmembrane protein, androgen induced 1)
- PPM1A (protein phosphatase, Mg2+/Mn2+ dependent 1A)
- PRDM16 (PR/SET domain 16)
- RNF111 (ring finger protein 111)
- SDCBP (syndecan binding protein)
- SIRT1 (sirtuin 1)
- SKI (SKI proto-oncogene)
- SKIL (SKI like proto-oncogene)
- SKOR2 (SKI family transcriptional corepressor 2)
- SMAD4 (SMAD family member 4)
- SMAD6 (SMAD family member 6)
- SMURF1 (SMAD specific E3 ubiquitin protein ligase 1)
- SMURF2 (SMAD specific E3 ubiquitin protein ligase 2)
- SNW1 (SNW domain containing 1)
- SNX6 (sorting nexin 6)
- SPRED1 (sprouty related EVH1 domain containing 1)
- SPRED2 (sprouty related EVH1 domain containing 2)
- SPRY1 (sprouty RTK signaling antagonist 1)
- SPRY2 (sprouty RTK signaling antagonist 2)
- STK11 (serine/threonine kinase 11)
- STRAP (serine/threonine kinase receptor associated protein)
- TGFB1I1
- THBS1 (thrombospondin 1)
- TSC22D1 (TSC22 domain family member 1)
- TWSG1 (twisted gastrulation BMP signaling modulator 1)
- USP15 (ubiquitin specific peptidase 15)
- VASN (vasorin)
- VEPH1 (ventricular zone expressed PH domain containing 1)
- WFIKKN1 (WAP, follistatin/kazal, immunoglobulin, kunitz and netrin domain containing 1)
- WFIKKN2 (WAP, follistatin/kazal, immunoglobulin, kunitz and netrin domain containing 2)
- ZBTB7A (zinc finger and BTB domain containing 7A)
- ZEB2 (zinc finger E-box binding homeobox 2)
- ZNF451 (zinc finger protein 451)

GO term: regulation of transforming growth factor beta receptor signaling pathway
Any process that modulates the frequency, rate or extent of activity of any TGF-beta receptor signaling pathway.
Identifier: GO:0017015
Synonyms: regulation of TGF-beta receptor signaling pathway; regulation of TGFbeta receptor signaling pathway; regulation of transforming growth factor beta receptor signalling pathway
Parent terms: is a regulation of transmembrane receptor protein serine/threonine kinase signaling pathway; is a regulation of cellular response to transforming growth factor beta stimulus
Regulates: regulates transforming growth factor beta receptor signaling pathway
Child terms with annotated genes: positive regulation of transforming growth factor beta receptor signaling pathway (25); negative regulation of transforming growth factor beta receptor signaling pathway (47)
